Organism: Rattus norvegicus
Source: Gene Ontology annotations
Aspect: cellular component
Evidence codes: IBA biological aspect of ancestor; IEA electronic annotation; ISO sequence orthology

Genes annotated directly (2):
- Cdk14: part of, IEA; ISO
- Ccny (cyclin Y): part of, IBA; ISO

GO term: cytoplasmic cyclin-dependent protein kinase holoenzyme complex
Cyclin-dependent protein kinase (CDK) complex found in the cytoplasm.
Identifier: GO:0000308
Parent terms: is a cyclin-dependent protein kinase holoenzyme complex; part of cytoplasm
